TRAPPC1 (Homo sapiens): relations recorded in curated interaction databases

TRAPPC1 interacts with ATG9A (BioGRID) [PMID 34369648]; BCL2L14 (IntAct/BioGRID) [PMID 26186194, 28514442, 30833792, 33961781]; CABS1 (IntAct/BioGRID) [PMID 26186194, 28514442, 33961781]; CAD (DIP) [PMID 11805826]; CMBL (BioGRID) [PMID 33961781]; EZR (IntAct/BioGRID) [PMID 29568061]; FASN (DIP) [PMID 11805826]; GAB2 (BioGRID) [PMID 33961781]; GLB1 (IntAct/BioGRID) [PMID 28514442, 33961781]; HUNK (BioGRID) [PMID 33961781]; IFITM3 (BioGRID) [PMID 34709727]; KANK4 (IntAct/BioGRID) [PMID 28514442, 33961781]; MAP1S (IntAct/BioGRID) [PMID 28514442, 33961781]; MAPK14 (BioGRID) [PMID 35271311]; MAPT (IntAct) [PMID 35063084]; MB21D2 (IntAct/BioGRID) [PMID 27173435]; PDLIM7 (IntAct/BioGRID) [PMID 27173435]; PLEKHA4 (BioGRID) [PMID 31091453]; RAB3IL1 (IntAct/BioGRID) [PMID 27173435]; RAB3IP (IntAct/BioGRID) [PMID 21273506, 27173435]; RAB43 (BioGRID) [PMID 33961781]; RLN1 (BioGRID) [PMID 33961781]; RUFY4 (BioGRID) [PMID 33961781]; SLC22A4 (BioGRID) [PMID 33961781]; SLC33A1 (BioGRID) [PMID 35271311].
TRAPPC1 interacts with STMN4 (IntAct/BioGRID) [PMID 28514442, 33961781]; SUCO (IntAct/BioGRID) [PMID 28514442, 33961781]; TAFA3 (IntAct/BioGRID) [PMID 28514442]; TBC1D14 (IntAct/BioGRID) [PMID 28514442]; TGOLN2 (IntAct/BioGRID) [PMID 29568061]; TMEM102 (IntAct/BioGRID) [PMID 27173435]; TRAPPC10 (IntAct/DIP/BioGRID) [PMID 11805826, 21525244, 27173435, 28514442, 33961781, 35271311]; TRAPPC11 (IntAct/DIP/BioGRID) [PMID 11805826, 21525244, 28514442, 33961781, 35271311]; TRAPPC12 (IntAct/DIP/BioGRID) [PMID 11805826, 21525244, 26186194, 28514442, 33961781, 35271311]; TRAPPC13 (IntAct/DIP/BioGRID) [PMID 11805826, 28514442, 33961781, 35271311]; TRAPPC14 (IntAct/BioGRID) [PMID 28514442, 33961781]; TRAPPC2 (IntAct/DIP/BioGRID) [PMID 11805826, 28514442, 33961781, 35271311]; TRAPPC2B (IntAct/DIP/BioGRID) [PMID 11805826, 28514442, 33961781, 35271311]; TRAPPC2L (IntAct/BioGRID) [PMID 27173435, 28514442, 33961781, 35271311]; TRAPPC3 (IntAct/DIP/BioGRID) [PMID 11805826, 16828797, 21525244, 27173435, 28514442, 32296183 and 2 more]; TRAPPC3L (BioGRID) [PMID 21525244]; TRAPPC4 (IntAct/DIP/BioGRID) [PMID 11805826, 27173435, 28514442, 33961781, 35271311]; TRAPPC5 (IntAct/BioGRID) [PMID 28514442, 33961781, 35271311]; TRAPPC6A (IntAct/DIP/BioGRID) [PMID 11805826, 16828797, 28514442, 33961781]; TRAPPC6B (IntAct/BioGRID) [PMID 16828797, 28514442, 33961781, 35271311]; TRAPPC8 (IntAct/DIP/BioGRID) [PMID 11805826, 28514442, 33961781, 35271311]; TRAPPC9 (IntAct/BioGRID) [PMID 27173435, 28514442, 33961781, 35271311]; VPS26C (IntAct) [PMID 35914814]; YWHAB (BioGRID) [PMID 35271311]; YWHAH (BioGRID) [PMID 35271311].
TRAPPC1 interacts with YWHAQ (BioGRID) [PMID 35271311]; YWHAZ (BioGRID) [PMID 35271311]; ZNF215 (BioGRID) [PMID 33961781].
TRAPPC1 is in a complex with TRAPPC10 (IntAct/CORUM) [PMID 14681455, 21525244, 24917561, 27066478]; TRAPPC11 (IntAct/CORUM) [PMID 14681455, 21525244, 24917561, 27066478]; TRAPPC12 (IntAct/CORUM) [PMID 14681455, 21525244, 24917561, 27066478]; TRAPPC13 (IntAct) [PMID 14681455, 24917561, 27066478]; TRAPPC2 (IntAct/CORUM) [PMID 14681455, 21525244, 24917561, 27066478]; TRAPPC2B (IntAct) [PMID 14681455, 24917561, 27066478]; TRAPPC2L (IntAct/CORUM) [PMID 14681455, 21525244, 24917561, 27066478]; TRAPPC3 (IntAct/CORUM) [PMID 14681455, 21525244, 24917561, 27066478]; TRAPPC3L (CORUM) [PMID 21525244]; TRAPPC4 (IntAct/CORUM) [PMID 14681455, 21525244, 24917561, 27066478]; TRAPPC5 (IntAct/CORUM) [PMID 14681455, 21525244, 24917561, 27066478]; TRAPPC6A (IntAct/CORUM) [PMID 14681455, 21525244, 24917561, 27066478]; TRAPPC6B (IntAct/CORUM) [PMID 14681455, 21525244, 24917561, 27066478]; TRAPPC8 (IntAct/CORUM) [PMID 14681455, 21525244, 24917561, 27066478]; TRAPPC9 (IntAct/CORUM) [PMID 14681455, 21525244, 24917561, 27066478].